# RBMS3

Organism: Homo sapiens
Source: miEAA, miRTarBase mature

microRNAs (25):
- hsa-miR-875-3p
- hsa-miR-7-5p
- hsa-miR-578
- hsa-miR-526b-5p
- hsa-miR-516b-5p
- hsa-miR-4703-3p
- hsa-miR-7111-3p
- hsa-miR-6077
- hsa-miR-4782-5p
- hsa-miR-3190-3p
- hsa-miR-4282
- hsa-miR-1238-3p
- hsa-miR-3674
- hsa-miR-5706
- hsa-miR-1324
- hsa-miR-5093
- hsa-miR-30a-5p
- hsa-miR-877-3p
- hsa-miR-6780a-3p
- hsa-miR-6128
- hsa-miR-670-3p
- hsa-miR-16-5p
- hsa-miR-6881-3p
- hsa-miR-3182
- hsa-miR-1299
